OMIM Gene-Disease Associations
Organism: Homo sapiens
Source: Harmonizome
Disease- or phenotype-causing gene mutations for heritable human diseases or phenotypes curated from biomedical publications

## mental retardation, autosomal recessive 14
Genes: TECR

## epilepsy, nocturnal frontal lobe, 3
Genes: CHRNB2

## deafness, autosomal dominant 40
Genes: CRYM

## mental retardation, x-linked 95
A non-syndromic intellectual disability characterized by a X-linked inheritance pattern. (Human Disease Ontology, DOID_0050776)
Genes: MRX95

## {breast cancer, poor survival after chemotherapy for}
Genes: NQO1

## {hiv infection, susceptibility/resistance to}
Genes: CCR2, CCR5

## alzheimer disease, type 3
Genes: PSEN1

## hypogonadism, hypergonadotropic
Genes: LHB

## hypotrichosis 12
Genes: RPL21

## {diabetes, type 2, susceptibility to}
Genes: GPD2

## spinal muscular atrophy, lower extremity-predominant, 2, ad
Genes: BICD2

## myotonia levior, recessive
Genes: CLCN1

## thrombophilia due to protein s deficiency, autosomal recessive
Genes: PROS1

## {hypertension, essential, susceptibility to, 8}
Genes: HYT8

## neuropathy, hereditary sensory and autonomic, type ii
Genes: WNK1

## {systemic lupus erythematous, association with susceptibility to, 6}
Genes: ITGAM

## {sublingual nitroglycerin, susceptibility to poor response to}
Genes: ALDH2

## leukemia, acute promyelocytic
Genes: RARA

## leukemia, acute nonlymphocytic
Genes: DEK

## long qt syndrome-10
Genes: SCN4B

## periventricular nodular heterotopia 3
Genes: PVNH3

## stuttering, familial persistent, 3
Genes: STUT3

## spinal muscular atrophy, distal, autosomal recessive, 4
Genes: PLEKHG5

## epilepsy, nocturnal frontal lobe, 5
Genes: KCNT1

## keratosis, seborrheic, somatic
Genes: PIK3CA

## ?preauricular fistulae, congenital
Genes: PAFC

## [bone mineral density qtl 9]
Genes: BMND9

## lymphoma, somatic
Genes: MAD1L1

## deafness, autosomal dominant 21
Genes: RIPOR2

## nevus, epidermal, somatic
Genes: FGFR3, PIK3CA

